Organism: Homo sapiens
Source: MSigDB 2026.2.Hs, GO cellular component

Members (8):
- CD209 (CD209 molecule)
- CLEC4M (C-type lectin domain family 4 member M)
- DYNLT1 (dynein light chain Tctex-type 1)
- IFIT1 (interferon induced protein with tetratricopeptide repeats 1)
- KPNA2 (karyopherin subunit alpha 2)
- KPNA6 (karyopherin subunit alpha 6)
- MARCHF8 (membrane associated ring-CH-type finger 8)
- NMT2 (N-myristoyltransferase 2)

Gene list: GOCC_HOST_CELLULAR_COMPONENT
host cellular component
Exact source: GO:0018995
